46,XY sex reversal 5
Mus musculus, Alliance of Genome Resources disease annotations

A 46 XY sex reversal characterized by an XY karyotype, phenotypically female genitalia and failure to develop secondary sexual characteristics at puberty including menstruation that has material basis in homozygous or compound heterozygous mutation in the CBX2 gene on chromosome 17q25.3.

Identifier: DOID:0111776
Synonyms: 46,Xy Gonadal Dysgenesis, Complete, Cbx2-Related; 46,XY SEX REVERSAL, CBX2-RELATED; CBX2-RELATED CONDITION; Disorder Of Sex Development, 46,Xy, Cbx2-Related; SRXY5; XY sex reversal, CBX2-related
Parent terms: is a autosomal recessive disease; is a 46,XY complete gonadal dysgenesis
Evidence codes: IEA electronic annotation

Associated genes (1):
- Cbx2 (chromobox 2): implicated via orthology, IEA based on CBX2 (Hsa)
